# N-acetylneuraminate catabolic process

Organism: Dictyostelium discoideum
Source: Gene Ontology annotations
Aspect: biological process
Evidence codes: IBA biological aspect of ancestor

The chemical reactions and pathways resulting in the breakdown of N-acetylneuraminate, the anion of 5-(acetylamino)-3,5-dideoxy-D-glycero-D-galacto-non-3-ulosonic acid.

Genes annotated directly (1):
- gnpda1 (glucosamine-6-phosphate deaminase): involved in, IBA

Identifier: GO:0019262
Synonyms: N-acetylneuraminate breakdown; N-acetylneuraminate catabolism; N-acetylneuraminate degradation
Parent terms: is a N-acetylneuraminate metabolic process; is a amino sugar catabolic process; is a carboxylic acid catabolic process
